Organism: Homo sapiens
Source: Enrichr library Orphanet Augmented 2021
Set type: genes associated with a disease
Resource: http://www.orphadata.org/

Genes (101):
- TIMP3 (TIMP metallopeptidase inhibitor 3)
- EPAS1 (endothelial PAS domain protein 1)
- IGFBP7 (insulin like growth factor binding protein 7)
- DCN (decorin)
- COL16A1 (collagen type XVI alpha 1 chain)
- WWTR1 (WW domain containing transcription regulator 1)
- CDH5 (cadherin 5)
- ADGRL4 (adhesion G protein-coupled receptor L4)
- FAM114A1 (family with sequence similarity 114 member A1)
- IGFBP5 (insulin like growth factor binding protein 5)
- FMO2 (flavin containing dimethylaniline monoxygenase 2)
- CAVIN1 (caveolae associated protein 1)
- OSMR (oncostatin M receptor)
- MXRA5 (matrix remodeling associated 5)
- PLSCR4 (phospholipid scramblase 4)
- ADGRF5 (adhesion G protein-coupled receptor F5)
- CRYAB (crystallin alpha B)
- PARD3B (par-3 family cell polarity regulator beta)
- ABI3BP (ABI family member 3 binding protein)
- MEDAG (mesenteric estrogen dependent adipogenesis)
- SH3D19 (SH3 domain containing 19)
- HTRA1 (HtrA serine peptidase 1)
- ISLR (immunoglobulin superfamily containing leucine rich repeat)
- BGN (biglycan)
- CLEC14A (C-type lectin domain containing 14A)
- SNAI2 (snail family transcriptional repressor 2)
- PTPN21 (protein tyrosine phosphatase non-receptor type 21)
- ANGPTL2 (angiopoietin like 2)
- CAV2 (caveolin 2)
- FZD4 (frizzled class receptor 4)
- LIFR (LIF receptor subunit alpha)
- COL12A1 (collagen type XII alpha 1 chain)
- MATN2 (matrilin 2)
- C3 (complement C3)
- CFI (complement factor I)
- RASSF9 (Ras association domain family member 9)
- CCN2 (cellular communication network factor 2)
- SULF1 (sulfatase 1)
- PARVA (parvin alpha)
- AOX1 (aldehyde oxidase 1)
- CCDC80 (coiled-coil domain containing 80)
- ROBO4 (roundabout guidance receptor 4)
- POSTN (periostin)
- COL4A1 (collagen type IV alpha 1 chain)
- LOX (lysyl oxidase)
- COL3A1 (collagen type III alpha 1 chain)
- SYNPO (synaptopodin)
- FBN1 (fibrillin 1)
- C1R (complement C1r)
- ECM2 (extracellular matrix protein 2)
- PALMD (palmdelphin)
- CD59 (CD59 molecule (CD59 blood group))
- CFB (complement factor B)
- FKBP9 (FKBP prolyl isomerase 9)
- TM4SF1 (transmembrane 4 L six family member 1)
- TGM2 (transglutaminase 2)
- SRPX2 (sushi repeat containing protein X-linked 2)
- FMOD (fibromodulin)
- LUM (lumican)
- PLA2R1 (phospholipase A2 receptor 1)
- IL33 (interleukin 33)
- FN1 (fibronectin 1)
- EGFR (epidermal growth factor receptor)
- CDH11 (cadherin 11)
- CCN1 (cellular communication network factor 1)
- PLPP3 (phospholipid phosphatase 3)
- FSTL1 (follistatin like 1)
- EHD2 (EH domain containing 2)
- COL4A2 (collagen type IV alpha 2 chain)
- EFEMP1 (EGF-like fibulin extracellular matrix protein 1)
- SVEP1 (sushi, von Willebrand factor type A, EGF and pentraxin domain containing 1)
- NFIB (nuclear factor I B)
- ITGBL1 (integrin subunit beta like 1)
- LAMA4 (laminin subunit alpha 4)
- NTN4 (netrin 4)
- DDR2 (discoidin domain receptor tyrosine kinase 2)
- MGP (matrix Gla protein)
- COL5A2 (collagen type V alpha 2 chain)
- TCIM (transcriptional and immune response regulator)
- GABRE (gamma-aminobutyric acid type A receptor subunit epsilon)
- FAT4 (FAT atypical cadherin 4)
- IGFBP3 (insulin like growth factor binding protein 3)
- SERPINA3 (serpin family A member 3)
- C1QTNF5 (C1q and TNF related 5)
- NNMT (nicotinamide N-methyltransferase)
- FIBIN (fin bud initiation factor homolog)
- S100A16 (S100 calcium binding protein A16)
- TNS2 (tensin 2)
- ABCA8 (ATP binding cassette subfamily A member 8)
- COL1A2 (collagen type I alpha 2 chain)
- VCAM1 (vascular cell adhesion molecule 1)
- FAP (fibroblast activation protein alpha)
- CCN4 (cellular communication network factor 4)
- C1S (complement C1s)
- CFH (complement factor H)
- DPT (dermatopontin)
- CAV1 (caveolin 1)
- BICC1 (BicC family RNA binding protein 1)
- DENND2B (DENN domain containing 2B)
- TMEM47 (transmembrane protein 47)
- PPP1R3C (protein phosphatase 1 regulatory subunit 3C)

Gene set: Familial drusen ORPHA:75376
